Organism: Homo sapiens
Source: Human Phenotype Ontology gene annotations

Genes with this phenotype in their diseases (34):
- AKT1 (AKT serine/threonine kinase 1): Meningioma (ORPHA:2495, occasional)
- BAP1 (BRCA1 associated deubiquitinase 1): Meningioma (ORPHA:2495, occasional)
- BRAF (B-Raf proto-oncogene, serine/threonine kinase): Craniopharyngioma (ORPHA:54595, frequent)
- CTNNB1 (catenin beta 1): Craniopharyngioma (ORPHA:54595, frequent)
- DNAJC30 (DnaJ heat shock protein family (Hsp40) member C30): Leber hereditary optic neuropathy (ORPHA:104, very frequent)
- DNM1L (dynamin 1L): optic atrophy 5 (OMIM:610708)
- FA2H (fatty acid 2-hydroxylase): Fatty acid hydroxylase-associated neurodegeneration (ORPHA:329308, frequent)
- GUCA1A (guanylate cyclase activator 1A): Central areolar choroidal dystrophy (ORPHA:75377, frequent)
- GUCY2D (guanylate cyclase 2D, retinal): Central areolar choroidal dystrophy (ORPHA:75377, frequent)
- MFN2 (mitofusin 2): neuropathy, hereditary motor and sensory, type 6A (OMIM:601152)
- MT-ATP6 (mitochondrially encoded ATP synthase 6): Leber hereditary optic neuropathy (ORPHA:104, very frequent)
- MT-CO1 (mitochondrially encoded cytochrome c oxidase I): Leber hereditary optic neuropathy (ORPHA:104, very frequent)
- MT-CO3 (mitochondrially encoded cytochrome c oxidase III): Leber hereditary optic neuropathy (ORPHA:104, very frequent)
- MT-CYB (mitochondrially encoded cytochrome b): Leber hereditary optic neuropathy (ORPHA:104, very frequent)
- MT-ND1 (mitochondrially encoded NADH dehydrogenase 1): Leber hereditary optic neuropathy (ORPHA:104, very frequent)
- MT-ND2 (mitochondrially encoded NADH dehydrogenase 2): Leber hereditary optic neuropathy (ORPHA:104, very frequent)
- MT-ND4 (mitochondrially encoded NADH dehydrogenase 4): Leber hereditary optic neuropathy (ORPHA:104, very frequent)
- MT-ND4L (mitochondrially encoded NADH 4L dehydrogenase): Leber hereditary optic neuropathy (ORPHA:104, very frequent)
- MT-ND5 (mitochondrially encoded NADH dehydrogenase 5): Leber hereditary optic neuropathy (ORPHA:104, very frequent)
- MT-ND6 (mitochondrially encoded NADH dehydrogenase 6): Leber hereditary optic neuropathy (ORPHA:104, very frequent)
- NDUFS2 (NADH:ubiquinone oxidoreductase core subunit S2): Leber hereditary optic neuropathy (ORPHA:104, very frequent)
- NF2 (NF2, moesin-ezrin-radixin like (MERLIN) tumor suppressor): Meningioma (ORPHA:2495, occasional)
- PDGFB (platelet derived growth factor subunit B): Meningioma (ORPHA:2495, occasional)
- PIK3CA (phosphatidylinositol-4,5-bisphosphate 3-kinase catalytic subunit alpha): Meningioma (ORPHA:2495, occasional)
- PRPH2 (peripherin 2): Central areolar choroidal dystrophy (ORPHA:75377, frequent)
- RAX2 (retina and anterior neural fold homeobox 2): cone-rod dystrophy 11 (OMIM:610381)
- RP1L1 (RP1 like 1): occult macular dystrophy (OMIM:613587)
- SMARCB1 (SWI/SNF related BAF chromatin remodeling complex subunit B1): Meningioma (ORPHA:2495, occasional)
- SMARCE1 (SWI/SNF related BAF chromatin remodeling complex subunit E1): Meningioma (ORPHA:2495, occasional)
- SMO (smoothened, frizzled class receptor): Meningioma (ORPHA:2495, occasional)
- SUFU (SUFU negative regulator of hedgehog signaling): Meningioma (ORPHA:2495, occasional)
- TERT (telomerase reverse transcriptase): Meningioma (ORPHA:2495, occasional)
- TGFBI (transforming growth factor beta induced): Thiel-Behnke corneal dystrophy (ORPHA:98960, very frequent); Lattice corneal dystrophy type I (ORPHA:98964, occasional)
- TRAF7 (TNF receptor associated factor 7): Meningioma (ORPHA:2495, occasional)

Phenotype: Slow decrease in visual acuity
Identifier: HP:0007924
Synonyms: Slow decrease in sharpness of vision; Subacute deterioration of visual acuity
Parent terms: is a Progressive visual loss
